Set: Femur
Species: Homo sapiens
Database: Enrichr library Jensen TISSUES
Set type: genes or proteins expressed in a tissue or cell type
Resource: http://tissues.jensenlab.org/

Genes (63):
- TNFRSF11B (TNF receptor superfamily member 11b)
- TNF (tumor necrosis factor)
- SPP1 (secreted phosphoprotein 1)
- ESR1 (estrogen receptor 1)
- BGLAP (bone gamma-carboxyglutamate protein)
- TBXAS1 (thromboxane A synthase 1)
- AKR1C1 (aldo-keto reductase family 1 member C1)
- COL1A1 (collagen type I alpha 1 chain)
- KLHDC2 (kelch domain containing 2)
- IGF1 (insulin like growth factor 1)
- CALCA (calcitonin related polypeptide alpha)
- MSLNL (mesothelin like)
- MRPL49 (mitochondrial ribosomal protein L49)
- A1BG (alpha-1-B glycoprotein)
- ZDHHC2 (zDHHC palmitoyltransferase 2)
- VEGFA (vascular endothelial growth factor A)
- PTH1R (parathyroid hormone 1 receptor)
- ALB (albumin)
- HHAT (hedgehog acyltransferase)
- SP7 (Sp7 transcription factor)
- EXT2 (exostosin glycosyltransferase 2)
- FGF23 (fibroblast growth factor 23)
- NOTCH1 (notch receptor 1)
- TNFSF11 (TNF superfamily member 11)
- ACAN (aggrecan)
- NHERF1 (NHERF family PDZ scaffold protein 1)
- TGFB1 (transforming growth factor beta 1)
- ATRN (attractin)
- MGAM (maltase-glucoamylase)
- VDR (vitamin D receptor)
- RUNX2 (RUNX family transcription factor 2)
- PTHLH (parathyroid hormone like hormone)
- TNFRSF11A (TNF receptor superfamily member 11a)
- CTNNB1 (catenin beta 1)
- SOST (sclerostin)
- IBSP (integrin binding sialoprotein)
- MIR155HG (MIR155 host gene)
- TAF8 (TATA-box binding protein associated factor 8)
- DKK1 (dickkopf Wnt signaling pathway inhibitor 1)
- IGFBP3 (insulin like growth factor binding protein 3)
- LEP (leptin)
- LRP5 (LDL receptor related protein 5)
- COL2A1 (collagen type II alpha 1 chain)
- ACP5 (acid phosphatase 5, tartrate resistant)
- PTH (parathyroid hormone)
- TWIST1 (twist family bHLH transcription factor 1)
- INS (insulin)
- TKTL1 (transketolase like 1)
- BMP2 (bone morphogenetic protein 2)
- HYLS1 (HYLS1 centriolar and ciliogenesis associated)
- SHBG (sex hormone binding globulin)
- AMIGO2 (adhesion molecule with Ig like domain 2)
- BMP7 (bone morphogenetic protein 7)
- CD244 (CD244 molecule)
- RPL24 (ribosomal protein L24)
- CD34 (CD34 molecule)
- CRP (C-reactive protein)
- FGFR3 (fibroblast growth factor receptor 3)
- EXT1 (exostosin glycosyltransferase 1)
- SPARC (secreted protein acidic and cysteine rich)
- CYP27A1 (cytochrome P450 family 27 subfamily A member 1)
- CTSK (cathepsin K)
- IL6 (interleukin 6)
